# fentanyl pharmacodynamics pathway

Organism: Homo sapiens
Source: Rat Genome Database Pathway Ontology annotations
Evidence codes: EXP inferred from experiment

The pathway of fentonyl-target interaction and of the biochemical or physiological responses to drug. The drug is a synthetic opioid analgesic acting as a strong inhibitor of mu receptors. Genetic variations can cause differences in the response of the organism to the drug.

Genes annotated directly: EXP from SMPDB (30):
- ADRA1A (adrenoceptor alpha 1A)
- ATP1A1 (ATPase Na+/K+ transporting subunit alpha 1)
- ATP1A2 (ATPase Na+/K+ transporting subunit alpha 2)
- ATP1A3 (ATPase Na+/K+ transporting subunit alpha 3)
- ATP1A4 (ATPase Na+/K+ transporting subunit alpha 4)
- ATP1B1 (ATPase Na+/K+ transporting subunit beta 1)
- ATP1B2 (ATPase Na+/K+ transporting subunit beta 2)
- ATP1B3 (ATPase Na+/K+ transporting subunit beta 3)
- ATP1B4 (ATPase Na+/K+ transporting family member beta 4)
- CACNA1A (calcium voltage-gated channel subunit alpha1 A)
- CACNA2D2 (calcium voltage-gated channel auxiliary subunit alpha2delta 2)
- CACNB1 (calcium voltage-gated channel auxiliary subunit beta 1)
- CHRNA4 (cholinergic receptor nicotinic alpha 4 subunit)
- CHRNB2 (cholinergic receptor nicotinic beta 2 subunit)
- DRD1 (dopamine receptor D1)
- FXYD2 (FXYD domain containing ion transport regulator 2)
- GRIN1 (glutamate ionotropic receptor NMDA type subunit 1)
- GRIN2A (glutamate ionotropic receptor NMDA type subunit 2A)
- GRIN3A (glutamate ionotropic receptor NMDA type subunit 3A)
- HTR1A (5-hydroxytryptamine receptor 1A)
- KCND2 (potassium voltage-gated channel subfamily D member 2)
- KCNIP2 (potassium voltage-gated channel interacting protein 2)
- OPRM1 (opioid receptor mu 1)
- PCSK2 (proprotein convertase subtilisin/kexin type 2)
- POMC (proopiomelanocortin)
- SCN10A (sodium voltage-gated channel alpha subunit 10)
- SCN1B (sodium voltage-gated channel beta subunit 1)
- SLC6A2 (solute carrier family 6 member 2)
- SLC6A3 (solute carrier family 6 member 3)
- SLC6A4 (solute carrier family 6 member 4)

Identifier: PW:0002036
Parent terms: is a fentanyl drug pathway
